Organism: Canis lupus familiaris
Source: Gene Ontology annotations
Aspect: molecular function
Evidence codes: IBA biological aspect of ancestor; IEA electronic annotation

Genes annotated directly (1):
- TPMT: enables, IEA; IBA

GO term: thiopurine S-methyltransferase activity
Catalysis of the reaction: S-adenosyl-L-methionine + a thiopurine = S-adenosyl-L-homocysteine + a thiopurine S-methylether.
Identifier: GO:0008119
Parent terms: is a S-methyltransferase activity; is a S-adenosylmethionine-dependent methyltransferase activity
